# Pure autonomic failure

Organism: Homo sapiens
Source: Enrichr library Rare Diseases AutoRIF Gene Lists
Set type: genes associated with a disease
Resource: https://amp.pharm.mssm.edu/geneshot/

Genes (46):
- TYR (tyrosinase)
- APCS (amyloid P component, serum)
- ANGPTL4 (angiopoietin like 4)
- ADRB2 (adrenoceptor beta 2)
- PHOX2A (paired like homeobox 2A)
- DBP (D-box binding PAR bZIP transcription factor)
- MSC (musculin)
- ADRB1 (adrenoceptor beta 1)
- CIC (capicua transcriptional repressor)
- COIL (coilin)
- CDKN1A (cyclin dependent kinase inhibitor 1A)
- NGF (nerve growth factor)
- SLC2A2 (solute carrier family 2 member 2)
- ANG (angiogenin)
- TLE5 (TLE family member 5, transcriptional modulator)
- TST (thiosulfate sulfurtransferase)
- CA2 (carbonic anhydrase 2)
- HCN4 (hyperpolarization activated cyclic nucleotide gated potassium channel 4)
- GHRH (growth hormone releasing hormone)
- POLL (DNA polymerase lambda)
- LRRK2 (leucine rich repeat kinase 2)
- MAL (mal, T cell differentiation protein (MAL blood group))
- CBLIF (cobalamin binding intrinsic factor)
- NAPB (NSF attachment protein beta)
- POMC (proopiomelanocortin)
- TPR (translocated promoter region, nuclear basket protein)
- MBP (myelin basic protein)
- ADRA2A (adrenoceptor alpha 2A)
- DBH (dopamine beta-hydroxylase)
- PALM (paralemmin)
- HIF3A (hypoxia inducible factor 3 subunit alpha)
- ELP1 (elongator acetyltransferase complex subunit 1)
- SNCA (synuclein alpha)
- CLCF1 (cardiotrophin like cytokine factor 1)
- NNT (nicotinamide nucleotide transhydrogenase)
- CRLF1 (cytokine receptor like factor 1)
- STS (steroid sulfatase)
- PLIN4 (perilipin 4)
- TANK (TRAF family member associated NFKB activator)
- C3 (complement C3)
- PRKN (parkin RBR E3 ubiquitin protein ligase)
- C5 (complement C5)
- PHOX2B (paired like homeobox 2B)
- ACE (angiotensin I converting enzyme)
- FAP (fibroblast activation protein alpha)
- GNAZ (G protein subunit alpha z)
